defense response to nematode (GO:0002215)
Homo sapiens, miEAA, GO Annotations indirect mature

microRNAs (9):
hsa-miR-362-3p, hsa-miR-4303, hsa-miR-6869-5p, hsa-miR-8485, hsa-miR-4682, hsa-miR-3182, hsa-miR-603, hsa-miR-3941, hsa-miR-329-3p
